# GTEx Brain 20-29 vs 40-49

Organism: Homo sapiens
Source: Enrichr library GTEx Aging Signatures 2021
Set type: genes differentially expressed between older and younger samples
Resource: https://gtexportal.org/

Up-regulated or higher (250):
SERPINA5 TMPRSS3 HHATL-AS1 LDLRAD4-AS1 KIF6 SLC19A3 MTND1P23 LOC112268411 PHYHD1 LPAR1 CHI3L1 RLN2 DNMBP-AS1 IRAG1 LOC105374811 LINC01239 FOLH1B MT1G FAP MYO5BP2 MS4A6A LOC102724594 SPATA18 KCNQ1DN CCL25
DNAJB13 UBTFL6 OSTM1-AS1 DTHD1 LOC105373347 MAFTRR CFHR3 CFI OLAH CLEC5A APOF MS4A4E BTNL3 VWA3B PHACTR3-AS1 SHISA3 FCGBP SELE ANXA13 EMX2 GLI3 CD79B CT45A10 REG1A SENCR
BBOX1 C3orf86P LPAR3 GJC3 RPL10P9 ART5 CXCR2 LINC01833 TECTB VNN2 ORM1 TUBAL3 NUP62CL LINC01352 TAT-AS1 SLC19A4P CLEC4D PM20D1 CD34 CXCL11 LINC02869 LINC01265 LINC02696 FCGR3B SCARNA7
ANTXRL LOC105374438 HIF3A APLNR OMD MIR4300HG APOBEC3A TTC29 LOC100128325 PRDM16-DT ACOT6 IFNA6 RNU6-529P PLIN1 C1orf87 CEACAM4 PLA1A CHI3L2 ZNF603P LINC02356 MTND4LP1 TBX5-AS1 TEKT1 CLEC4E LOC105372412
ART1 OR7A5 FMO4 TXNIP CP CYP21A2 LINC00391 FXYD4 IFITM3 SULT1B1 SLC1A7 OTOS LOC158434 CXCL10 NR2E1 CCDC190 LCN9 RAMP2 UHRF1 FEZF2 ASB4 MTCO1P22 LPIN3 SMN2 RPL10P6
PICSAR E2F5-DT PTGER2 AQP1 GAGE10 EMX2OS PDK4 SCGB1D2 OR6E1P EGF GJA1 LOC101927727 LINC01659 FSIP2-AS2 SPAAR KIF19 USH1C C1orf141 REG3A ADH1B ADARB2-AS1 LRRC77P TMEM26 PRDM16 LOC105370616
GFAP CDA WDR38 SULT1C2 SLC39A12 LNCTAM34A FAM225B GAPLINC GOLGA2P9 MYBPC1 CPB1 FKBP5 ALX1 CCT4P2 CXCL1 TMEM274P RNF183 DNAH7 LINC02251 CYP4F3 RN7SL585P MTCO1P12 LINC02716 NME8 MT1H
TEX26 AZGP1 MTCO3P22 ZBBX FOXP4-AS1 LINC02028 RYR3-DT GBP1P1 PAPLN PLIN4 EVC2 CABCOCO1 C4B ARMC3 FFAR2 SLC52A3 GSTM1 RUFY4 ETNPPL HERC2P3 FOXJ1 CT69 CXCL3 ATOH8 RPSAP61
LINC01785 HMGA2-AS1 LINC01291 EYA1 ADGRE3 PLAC9P1 AXDND1 CYP11B1 FABP1 PPP1R42 RBPMS-AS1 SELP ADIG ABCG2 CTRB2 CRIPTO TMEM92 KLRF1 LOC100132834 NLRP12 LOC100421173 POU2AF3 IFNA11P SLC22A16 SERPINA3
CR1 SPRR2E SLC6A12-AS1 SLC26A5-AS1 POU6F2 C10orf105 BTNL8 HSD3B2 MUC7 LINC01819 PLAAT4 EDA2R CA5A CYP4F12 PLIN5 LINC00499 TMEM123-DT SLC14A1 NTRAS ACE2 MATN3 STON2 PPM1K-DT NFE2 ITGB4

Down-regulated or lower (250):
A3GALT2, ADAMTS16, ADAMTS16-DT, ADGRG7, AKAIN1, AMBN, ANK1, ANKRD34C-AS1, ASAH2, BCRP9, BDNF, BMS1P10, C2CD4A, C6orf141, CACNA1G, CACNG2, CACNG5, CALB1, CALCB, CALCR, CALN1, CAMP, CBLN1, CCDC144A, CCL3,
CCL3L3, CDH12, CDH15, CDH7, CDK5R2, CHGB, CHRNA3, CHRNA6, CHRNB3, CIB4, CIROZ, CLSTN3, CNR1, CNTN6, COL19A1, CPLX4, CRTAM, CYCSP3, CYP26B1, DCLK3, DDC, DEFA3, DIRAS2, DSEL-AS1, EGR1,
EGR2, EGR3, EGR4, EIF4A2P4, EOMES, ERFE, FADS6, FAM90A12, FAT2, FGF5, FGF9, FLT3, FOS, FOSB, GABRA6, GABRD, GABRG2, GACAT2, GAD1, GAD2, GH1, GLP1R, GLS2, GNG13, GPAT3,
GPR139, GPR149, GPR158, GPR25, GPR26, GPR3, GREM2, GRM1, GRM4, HCRTR1, HCRTR2, HLA-DPB2, HLA-DQA2, HLA-DQB2, HNRNPCP3, HSFX1, HTR5A-AS1, IGFBPL1, IL12B, IL1B, IL1RAPL2, INA, IRF6, KASH5, KCNA1,
KCNA3, KCNC1, KCNH1, KCNH7, KCNS2, KIR3DX1, KRT16P6, KRT222, KRTAP5-AS1, L1CAM, LAMP5-AS1, LEMD1-DT, LHX1, LHX1-DT, LHX5, LINC00581, LINC00996, LINC01012, LINC01091, LINC01948, LINC02470, LINC02547, LINC02899, LOC100129138, LOC100653233,
LOC101928517, LOC101929269, LOC105375743, LOC107985433, LOC285626, LOC285766, LOC344967, LRRC38, MBL3P, MLLT11, MMP24, MSR1, MTDHP3, MYT1L, MYT1L-AS1, NDST4, NEFH, NEUROD1, NEUROD2, NMU, NPAS4, NPPC, NPTX1, NR4A1AS, NR4A3,
NRG1, NRIP3, NTF3, NXPH2, NYAP2, OLR1, OPRM1, PAX2, PAX5, PCDHA13, PCDHA8, PCDHA9, PCDHAC2, PCP2, PCP4L1, PCSK9, PENK, PENK-AS1, PKIB, PLEKHD1, PLXNA4, PPM1AP1, PRL, PRR35, PVALB,
RAB15, RAB3C, RABGAP1L-DT, RASGRF1, RASGRP1, RELN, RGPD1, RGPD2, RGS13, RGS7BP, RGS8, RHBG, RNVU1-19, ROBO2, RPL15P11, RPL7AP28, RXFP3, SCG2, SCGN, SCNN1G, SERTM2, SIAH3, SIGLEC12, SLC12A5, SLC13A4,
SLC17A7, SLC18A2, SLC1A6, SLC22A31, SLC22A8, SLC32A1, SLC35F4, SLC6A2, SLC6A5, SMIM17, SMIM32, SMPX, SNAP25, SNX25P1, SPPL2C, SPTB, SRGAP2-AS1, STMN2, STX18P1, SV2C, SVOP, SYNGR4, SYP-AS1, SYT1, SYT13,
SYT2, SYT4, TAC1, TBC1D3L, TCAF1P1, TFAP2B, TLL1, TMEM52B, TNFSF8, TRHDE, TRPC5, TRPC7, UBASH3B, ULBP1, UNC13A, UNC13C, VAT1L, VGF, VWC2, WNT2, XKR7, YAP1P1, ZCCHC12, ZNF860, ZP2
